Organism: Homo sapiens
Source: Harmonizome dataset WikiPathways Pathways 2024
Set type: pathway
Association: protein-pathway associations from curated pathways
Measurement: association by literature curation

Genes (63):
TGFB1, IGF1, SFTPC, IL4, FGF2, DPP9, MMP2, SFTPA2, PLAU, CSF3, CXCL2, CYSLTR2, CCN2, CCR3, CMA1, TNF, CCL5, CALCA, IL1B, CCL11, EDN1, CCL2, FGF1, RTEL1, ELMOD2,
CCL4, CCL3, TGFA, MECP2, TIMP1, ATP11A, SFTPA1, HGF, FGF7, PARN, CXCL8, CCR2, IL6, PDGFA, CEBPB, FAM13A, SKIL, BMP7, TERT, ELN, IL13, STN1, IL12B, NFE2L2, SMAD7,
PDGFB, PTX3, CSF2, MT2A, MUC5B, HMOX1, EGF, IL5, SERPINA1, DSP, MMP9, GREM1, SPP1

Gene list: Lung fibrosis
Link: https://www.wikipathways.org/pathways/WP3624.html
